# Visual Symptoms

Organism: Homo sapiens
Source: Harmonizome dataset DisGeNET Gene-Phenotype Associations
Set type: phenotype
Association: gene-phenotype associations curated from genetic association studies
Measurement: genetic association by data aggregation from genome-wide association and other genetic association studies

Genes (17):
ADGRV1, ASCC2, CUX1, EFEMP1, MYO7A, NFKB2, OAS3, PMEL, PRNP, RPE65, SART3, SND1, TPX2, TRPM1, TRPM3, USH2A, VEGFA

Link: https://www.disgenet.org/browser/0/1/0/C0422943
